Organism: Homo sapiens
Source: ChEA3 tissue library, retina
Content: genes co-expressed with the factor in samples of this tissue

Co-expressed genes (300):
CELF2, EFNB2, STON1, ATG2B, KLF12, MOB3B, CDH11, KIT, IGF1R, TMTC2, KLF3, EPHA4, ZNF528, PTPRD, FBXO25, SOX4, ULK2, GRIN3A, MARF1, NCAM1, ANKRD10, ASXL3, ZNF521, MAF, FAM110B,
DAAM1, RP11-266L9.6, AIF1L, BACH2, RBM5, C3orf70, MPHOSPH8, DENND11, KIAA1217, LRRTM2, TNKS, MTMR10, SORCS1, ARHGEF7, PCDH19, PCMTD1, ARMCX4, ZEB2, SCN2A, NKD1, MED28, PYGO1, TSC1, NEXMIF, RBPJ,
PTPRZ1, CHL1, TRIM67, ZNF397, SH3YL1, SEMA6A, MAGI1, TFAP2B, TMTC4, CBLB, STK32A, SETBP1, LGALS8, AFDN, KIDINS220, PLPPR1, RRN3P1, RIPOR2, ATOSA, STON2, NES, GTF2IRD2B, LRRN3, ZNF641, KDM3A,
SPG11, FBXW7, SLC25A27, ZNF117, CGN, SENP7, ZNF662, MAB21L1, ERV3-1, SOS2, CCNI, ZNF135, CLK1, PAX6, NOVA1, PMEPA1, HEYL, GTF2IP1, ARHGEF26, PPP1R14C, AJAP1, RABGAP1, ARHGAP21, RSPO2, DPY19L3,
TTC14, PTPRG, MYCBP2, GRIA2, ZNF154, POU3F2, PCNX1, ILDR2, FAM184B, SOX2, DSCAM, EPM2AIP1, ADAMTS18, CADM3, ADGRL2, ZKSCAN1, SSBP2, SRGAP3, SATB1, FILIP1, ZNF248, GPM6A, C11orf87, STX7, ABAT,
POGZ, DLL4, DAPK1, NWD2, NFIL3, PCYT1B, TCF4, GATM, LGR4, FARP1, TIA1, BMAL1, RNF38, TOX3, ZC3H13, ABLIM1, NR2E1, THEM5, DDX17, ASCL1, GRIA4, ST6GALNAC3, PLXNC1, GRIA1, CDH20,
VSX2, ZNF711, IVNS1ABP, KLHL7, SOS1, PLP1, PNISR, MYB, HECTD2, P2RY1, GRIK2, MID1, ARK2C, CLK4, SULF2, NSG2, RNPC3, BMPR2, ZFP3, NHS, SULT1C4, GLI3, ARGLU1, NSD3, TFDP2,
VASH2, MTURN, PHF10, PLXNA2, MSL2, ZMYND11, STOX2, TM2D3, CASTOR3P, KDM2A, PCGF3, ST6GAL2, USP47, CERS6, NEDD9, CNTNAP4, ZNF84, CXXC4, ARID4A, LSAMP, UBN2, NYNRIN, ZKSCAN2, PTPRO, CSRP2,
GPATCH2L, LGI4, RNF144A, OGA, TBX2, BCL2, ZMAT1, RALGPS1, SELENOP, VSTM2B, RORB, NHLRC3, ZNF300, TFAP2C, ZNF280D, ZFP36L2, KDR, ZHX2, NXF2B, RIMKLB, NRG3, CLDND1, TTC28, RFX7, PAG1,
SECISBP2L, DDHD1, HUNK, TENM4, SRSF5, SESTD1, ZNF300P1, RP5-981L23.2, CREBZF, MYO15B, DCAF5, ZNF558, ZNF423, MPPED2, LUC7L3, BHLHE22, THSD7A, SAT1, STAG3, NLGN4X, NKTR, TCP11X2, INPP4A, PARP6, ZNF704,
SLC25A36, CDK19, ZFHX4, TUBE1, AP002530.2, LUC7L, RIMS3, FNBP1L, KALRN, SNCAIP, DMTF1, LRP8, ZFP62, TENM1, CCDC14, RP3-389A20.5, GNAL, EPHB2, SYT11, USP43, MEGF10, BEND7, PGM2L1, CTC-360J11.4, INPP5F,
DLG2, RAB11FIP1P1, IGSF9B, EIF4E3, KMT2E, CCDC88A, KMT5B, ZNF385D, SEPTIN3, MBTD1, KIF5C, MTERF2, DACH1, GRIP1, TCF12, NEUROD4, HMGN2P15, EPC1, ZNF606, WDFY3, CSRNP3, GPR85, PDE4B, CUX2, FABP7

Transcription factor: FOXN3 (forkhead box N3)
